# lipofibroblast cell of bladder, urinary bladder

Organism: Homo sapiens
Source: Human Reference Atlas ASCT+B tables
Organ: urinary bladder

Gene markers (3):
SLPI, PILRA, APOE

Located in: lamina propria of urinary bladder
